microRNA set: taurine:sodium symporter activity (GO:0005369)
Species: Homo sapiens
Database: miEAA, GO Annotations indirect mature

microRNAs (28):
- hsa-miR-105-5p
- hsa-miR-134-5p
- hsa-miR-151a-3p
- hsa-miR-186-5p
- hsa-miR-23a-3p
- hsa-miR-27b-5p
- hsa-miR-3118
- hsa-miR-329-3p
- hsa-miR-335-5p
- hsa-miR-362-3p
- hsa-miR-3671
- hsa-miR-375-3p
- hsa-miR-3941
- hsa-miR-423-5p
- hsa-miR-4453
- hsa-miR-4499
- hsa-miR-4538
- hsa-miR-4789-3p
- hsa-miR-5197-5p
- hsa-miR-548as-3p
- hsa-miR-603
- hsa-miR-607
- hsa-miR-6079
- hsa-miR-6857-3p
- hsa-miR-7853-5p
- hsa-miR-8485
- hsa-miR-943
- hsa-miR-96-5p
